Melnick-Needles syndrome
Xenopus tropicalis, Alliance of Genome Resources disease annotations

An otopalatodigital syndrome spectrum disorder characterized by short stature, facial dysmorphism, osseous abnormalities involving the majority of the axial and appendicular skeleton resulting in impaired speech and masticatory problems that has material basis in heterozygous or hemizygous mutation in the FLNA gene on chromosome Xq28.

Identifier: DOID:0111788
Synonyms: Melnick Needles Osteodysplasty; MNS; Osteodysplasty of Melnick and Needles
Parent terms: is a X-linked monogenic disease; is a otopalatodigital syndrome spectrum disorder
Evidence codes: IEA electronic annotation

Associated genes (1):
- flna (filamin A): implicated via orthology, IEA based on FLNA (Hsa)
